regulation of CD4-positive, alpha-beta T cell activation
Macaca mulatta, Gene Ontology annotations

Any process that modulates the frequency, rate or extent of CD4-positive, alpha-beta T cell activation.

Identifier: GO:2000514
Parent terms: is a regulation of alpha-beta T cell activation
Regulates: regulates CD4-positive, alpha-beta T cell activation
Child terms with annotated genes: regulation of CD4-positive, alpha-beta T cell differentiation (33); regulation of CD4-positive, alpha-beta T cell costimulation (1); negative regulation of CD4-positive, alpha-beta T cell activation (22); positive regulation of CD4-positive, alpha-beta T cell activation (21); regulation of CD4-positive, alpha-beta T cell proliferation (9); regulation of T-helper 2 cell activation (1)
Aspect: biological process
Evidence codes: IEA electronic annotation

Genes annotated directly (1):
- AGER (advanced glycosylation end-product specific receptor): involved in, IEA

Further genes annotated to more specific terms (44):
- CD69 (CD69 molecule)
- IL23A (interleukin 23 subunit alpha)
- CBFB (core-binding factor subunit beta)
- SOCS1 (suppressor of cytokine signaling 1)
- MALT1 (MALT1 paracaspase)
- FOXP3 (forkhead box P3)
- AP3B1 (adaptor related protein complex 3 subunit beta 1)
- EP300 (E1A binding protein p300)
- SMAD7 (SMAD family member 7)
- ZBTB7B (zinc finger and BTB domain containing 7B)
- IL2 (interleukin 2)
- KCNK18 (potassium two pore domain channel subfamily K member 18)
- RC3H2 (ring finger and CCCH-type domains 2)
- LOXL3 (lysyl oxidase like 3)
- ANXA1 (annexin A1)
- CD274 (CD274 molecule)
- BRD2 (bromodomain containing 2)
- MAMU-DRA (major histocompatibility complex, class II, DR alpha)
- LOC106993942 (galectin-9B)
- TARM1 (T cell-interacting, activating receptor on myeloid cells 1)
- ARG2 (arginase 2)
- TGFBR2 (transforming growth factor beta receptor 2)
- NCKAP1L (NCK associated protein 1 like)
- RARA (retinoic acid receptor alpha)
- RC3H1 (ring finger and CCCH-type domains 1)
- VSIR (V-set immunoregulatory receptor)
- ASCL2 (achaete-scute family bHLH transcription factor 2)
- TBX21 (T-box transcription factor 21)
- OPA1 (OPA1 mitochondrial dynamin like GTPase)
- IL18 (interleukin 18)
- RUNX3 (RUNX family transcription factor 3)
- CD160 (CD160 molecule)
- SOCS5 (suppressor of cytokine signaling 5)
- PRKCQ (protein kinase C theta)
- KLHL25 (kelch like family member 25)
- ZC3H12A (zinc finger CCCH-type containing 12A)
- TWSG1 (twisted gastrulation BMP signaling modulator 1)
- NLRP3 (NLR family pyrin domain containing 3)
- PRKCZ (protein kinase C zeta)
- CD81 (CD81 molecule)
- NXPE3 (neurexophilin and PC-esterase domain family member 3)
- IL27 (interleukin 27)
- LOC100427967 (galectin-9)
- STAT5A (signal transducer and activator of transcription 5A)
